HODGKIN'S AND NON-HODGKIN'S LYMPHOMA
Homo sapiens, Enrichr library DisGeNET

Set type: genes associated with a disease
Resource: https://www.disgenet.org

Genes (10):
- CD44 (CD44 molecule (IN blood group))
- FLT3LG (fms related receptor tyrosine kinase 3 ligand)
- GSTP1 (glutathione S-transferase pi 1)
- GSTT1 (glutathione S-transferase theta 1)
- IL6 (interleukin 6)
- KRT18 (keratin 18)
- NBN (nibrin)
- NLRP2 (NLR family pyrin domain containing 2)
- RTEL1 (regulator of telomere elongation helicase 1)
- TP53 (tumor protein p53)
